microRNA set: folic acid-containing compound metabolic process (GO:0006760)
Species: Homo sapiens
Database: miEAA, GO Annotations indirect mature

microRNAs (59):
- hsa-miR-564
- hsa-miR-133a-5p
- hsa-miR-140-3p
- hsa-miR-6727-3p
- hsa-miR-222-3p
- hsa-miR-522-5p
- hsa-miR-4284
- hsa-miR-6509-3p
- hsa-miR-4677-3p
- hsa-miR-483-3p
- hsa-miR-138-5p
- hsa-miR-6747-3p
- hsa-miR-365a-5p
- hsa-miR-519b-5p
- hsa-miR-7151-3p
- hsa-miR-24-3p
- hsa-miR-3622a-5p
- hsa-miR-193b-5p
- hsa-miR-526a-5p
- hsa-miR-4777-5p
- hsa-miR-6131
- hsa-miR-519c-5p
- hsa-miR-92a-1-5p
- hsa-miR-508-5p
- hsa-miR-8052
- hsa-miR-484
- hsa-miR-3145-5p
- hsa-miR-29b-2-5p
- hsa-miR-518d-5p
- hsa-miR-615-3p
- hsa-miR-668-3p
- hsa-miR-449b-3p
- hsa-miR-6855-5p
- hsa-miR-4286
- hsa-miR-365b-5p
- hsa-miR-887-3p
- hsa-miR-6807-5p
- hsa-miR-520c-5p
- hsa-miR-218-5p
- hsa-miR-4438
- hsa-miR-1976
- hsa-miR-124-3p
- hsa-miR-4722-3p
- hsa-miR-6778-3p
- hsa-miR-335-5p
- hsa-miR-3199
- hsa-miR-4740-3p
- hsa-miR-149-5p
- hsa-miR-3170
- hsa-miR-523-5p
- hsa-miR-874-5p
- hsa-miR-4760-3p
- hsa-miR-518f-5p
- hsa-miR-7155-5p
- hsa-miR-16-5p
- hsa-miR-519a-5p
- hsa-miR-4758-3p
- hsa-miR-518e-5p
- hsa-miR-181a-2-3p
